Caprylic acid
Homo sapiens, Probes & Drugs

Targets (5):
- ALDH1A1 (aldehyde dehydrogenase 1 family member A1): biochemical pActivity 4.35
- GPR84 (G protein-coupled receptor 84): cellular pActivity 4.71
- SLC22A6 (solute carrier family 22 member 6): cellular pActivity 5.27
- SLC22A8 (solute carrier family 22 member 8): cellular pActivity 5.07
- TSHR (thyroid stimulating hormone receptor): biochemical pActivity 5.5
